# PD233803

Organism: Homo sapiens
Source: Probes & Drugs

Targets (13):
- KMT2A (lysine methyltransferase 2A): biochemical pActivity 4.9
- ALDH1A1 (aldehyde dehydrogenase 1 family member A1): biochemical pActivity 4.4
- MEN1 (menin 1): biochemical pActivity 4.5
- CASP1 (caspase 1): biochemical pActivity 4.8
- KDM4E (lysine demethylase 4E): biochemical pActivity 4.45
- HPGD (15-hydroxyprostaglandin dehydrogenase): biochemical pActivity 4.5
- BRCA1 (BRCA1 DNA repair associated): biochemical pActivity 4.8
- FBXO3 (F-box protein 3): biochemical pActivity 4.85
- FFP: biochemical pActivity 5.05
- USP2 (ubiquitin specific peptidase 2): biochemical pActivity 5.35
- CASP7 (caspase 7): biochemical pActivity 4.8
- TGR: biochemical pActivity 4.5
- MAPT (microtubule associated protein tau): biochemical pActivity 4.68
